Organism: Homo sapiens
Source: Harmonizome dataset HPO Gene-Disease Associations
Set type: phenotype
Association: gene-phenotype associations by mapping disease genes to disease phenotypes
Measurement: association by data aggregation

Genes (762):
A2ML1, AAAS, ABCA12, ABCC8, ABCC9, ABCD3, ACAN, ACOX1, ACSL4, ACTB, ACTG1, ACTG2, ACVR1, ADAMTS10, ADAMTS2, ADAMTSL2, ADNP, AGA, AGPAT2, AGPS, AHI1, AIP, AKT1, AKT3, ALDH18A1,
ALG3, ALMS1, ALOX12B, ALS2, ALX3, AMACR, AMER1, AMMECR1, ANKRD11, ANO5, ANTXR2, AP4M1, ARHGAP31, ARID1A, ARID1B, ARL13B, ARL6, ARSB, ARSL, ARVCF, ARX, ASNS, ASXL1, ATL3, ATP2A2,
ATP6V0A2, ATP7A, ATR, ATRIP, ATRX, B2M, B3GALT6, B3GAT3, B3GLCT, B4GALT7, B9D1, B9D2, BANF1, BAZ1B, BBIP1, BBS1, BBS10, BBS12, BBS2, BBS4, BBS5, BBS7, BBS9, BCOR, BCR,
BHLHA9, BICD2, BIN1, BLM, BMP1, BMP15, BMP2, BMP4, BMPR1B, BPNT2, BRAF, BRCA2, BRIP1, BSCL2, BTRC, BUB1, BUB1B, BUB3, C12orf57, C19orf12, CANT1, CAPN3, CAV1, CBS, CC2D2A,
CCBE1, CCDC22, CCDC8, CCN6, CCND2, CCNQ, CCT5, CD96, CDC6, CDH3, CDKL5, CDT1, CEP126, CEP152, CEP290, CEP41, CEP57, CHD7, CHL1, CHN1, CHRNA1, CHRNA7, CHRND, CHRNG, CHST14,
CHST3, CHSY1, CHUK, CILK1, CITED2, CLCF1, CLCN5, CLCN7, CLIP2, CNTN1, CNTN4, COG6, COL10A1, COL11A1, COL11A2, COL12A1, COL17A1, COL27A1, COL2A1, COL3A1, COL6A1, COL6A2, COL6A3, COL7A1, COL9A2,
COL9A3, COLEC11, COMP, COMT, CPAP, CPLANE1, CPT2, CRBN, CREBBP, CRKL, CRLF1, CRPPA, CSPP1, CTDP1, CTNND2, CTSC, CTSK, CUL7, CYP26B1, CYP27B1, CYP2R1, DCHS1, DCTN1, DDR2, DDX11,
DDX59, DES, DHCR24, DHCR7, DHODH, DIS3L2, DLL3, DLX3, DLX5, DNAJB6, DOCK6, DOK7, DOLK, DPAGT1, DPM1, DPYS, DSE, DSP, DST, DYM, DYNC1H1, DYNC2H1, DYNC2I1, DYNC2I2, EBP,
ECE1, ECEL1, EDA, EDA2R, EDN3, EDNRB, EFEMP2, EFNB1, EFTUD2, EGR2, EHMT1, EIF2AK3, EIF4A3, ELN, EMD, EMG1, EOGT, EP300, EPHX1, ERCC1, ERCC2, ERCC4, ERCC5, ERCC6, ERCC8,
ESCO2, EVC, EVC2, EXOSC3, EXT1, EXT2, EYA1, EZH2, FAM111A, FANCA, FANCB, FANCC, FANCD2, FANCE, FANCF, FANCG, FANCI, FANCL, FANCM, FAT4, FBLN1, FBLN5, FBN1, FBN2, FBXO38,
FBXW4, FERMT1, FGD1, FGF10, FGF16, FGF9, FGFR1, FGFR2, FGFR3, FHL1, FIG4, FKBP10, FKRP, FLII, FLNA, FLNB, FLNC, FLVCR1, FMR1, FNBP4, FOS, FRAS1, FREM2, FSHR, FTSJ1,
G6PC3, GABRD, GALNS, GAN, GARS1, GATA1, GATA2, GATA4, GATA5, GATA6, GCK, GDAP1, GDF1, GDF5, GDNF, GGCX, GHR, GJA1, GJA5, GJB2, GJB3, GJB4, GJB6, GLA, GLB1,
GLE1, GLI2, GLI3, GNAQ, GNAS, GNAS-AS1, GNPAT, GNPTAB, GNPTG, GP1BB, GPC3, GPC4, GPC6, GPX4, GRIP1, GSC, GTF2I, GTF2IRD1, GUSB, H19, HDAC4, HDAC6, HDAC8, HES7, HESX1,
HHAT, HIC1, HIRA, HK1, HMGA2, HNRNPDL, HOXA11, HOXA13, HOXD13, HPGD, HRAS, HSD17B10, HSD17B4, HSF4, HSPB1, HSPB3, HSPG2, HUWE1, HYLS1, IDS, IDUA, IFITM5, IFT122, IFT140, IFT172,
IFT27, IFT43, IFT80, IGF1, IGF1R, IGHMBP2, IHH, IKBKG, IL11RA, INF2, INPP5E, INPPL1, INS, INSR, IRF6, IRX5, ITGB4, JAG1, KANSL1, KAT6B, KCNA1, KCNAB2, KCNE5, KCNJ11, KCNJ2,
KCNJ8, KDM5C, KDM6A, KIF1A, KIF22, KIF7, KIFBP, KIT, KMT2A, KMT2D, KPTN, KRAS, KRT1, KRT10, KRT14, KRT16, KRT17, KRT5, KRT9, L1CAM, LAMA3, LAMB3, LAMC2, LARGE1, LBR,
LEMD3, LETM1, LFNG, LIFR, LIG4, LIMK1, LMBR1, LMNA, LMX1B, LRBA, LRP4, LRP5, LZTFL1, MAFB, MAGEL2, MAP2K1, MAP2K2, MAPK1, MASP1, MATN3, MATR3, MBD5, MBTPS2, MED12, MEGF10,
MEGF8, MESP2, MGAT2, MGP, MIPOL1, MIR17HG, MKKS, MKS1, MMP1, MMP13, MMP14, MMP2, MMP9, MOGS, MPST, MPV17, MPZ, MSX2, MTM1, MYBPC1, MYCN, MYH3, MYH7, MYH8, MYOT,
NAA10, NBAS, NDN, NDRG1, NECTIN1, NEFL, NEK1, NELFA, NF1, NFIX, NGF, NGLY1, NHS, NIN, NIPBL, NKX2-5, NKX3-2, NLRP1, NLRP3, NOD2, NOG, NOTCH1, NOTCH2, NPHP1, NPR2,
NR2F1, NR5A1, NRAS, NRTN, NSD1, NSD2, NSDHL, NSUN2, NTRK1, OBSL1, OCRL, OFD1, ORC1, ORC4, ORC6, P3H1, PAFAH1B1, PALB2, PAX1, PAX3, PCNT, PCYT1A, PDE4D, PDE6D, PDGFRA,
PEPD, PEX1, PEX10, PEX11B, PEX12, PEX13, PEX14, PEX16, PEX19, PEX2, PEX26, PEX3, PEX5, PEX6, PEX7, PHF6, PHF8, PHGDH, PHYH, PIEZO2, PIGL, PIGT, PIGV, PIK3CA, PIK3R1,
PIK3R2, PITX1, PLEC, PLEKHG5, PLOD1, PLOD2, PLOD3, PMP22, PNPLA6, POC1A, POR, PORCN, PQBP1, PRDM16, PRG4, PRKAR1A, PRX, PSAT1, PSMB8, PSMC3IP, PTCH1, PTCH2, PTDSS1, PTEN, PTF1A,
PTH1R, PTHLH, PTPN11, PUF60, PYCR1, RAB18, RAB23, RAB33B, RAB3GAP1, RAB3GAP2, RAD21, RAD51C, RAF1, RAI1, RAPSN, RARS2, RB1, RBBP8, RBM10, RBM28, RBM8A, RBPJ, RECQL4, RET, RETREG1,
RFC2, RHBDF2, RIN2, RIPK4, RIT1, RMRP, RNF216, RNU4ATAC, ROR2, RPGRIP1, RPGRIP1L, RPL11, RPL15, RPL26, RPL35A, RPL5, RPS10, RPS17, RPS19, RPS24, RPS26, RPS29, RPS6KA3, RPS7, RUNX2,
SACS, SALL1, SALL4, SAMHD1, SATB2, SBF2, SC5D, SCARF2, SCN9A, SDCCAG8, SDHB, SDHC, SEM1, SEMA3E, SEMA5A, SERPINB7, SETBP1, SF3B4, SFTPA2, SGCB, SGCD, SH2B1, SH3PXD2B, SHANK3, SHH,
SHOC2, SHOX, SIL1, SIM1, SIX6, SKI, SLC12A6, SLC16A2, SLC26A2, SLC29A3, SLC2A10, SLC34A3, SLC35A3, SLC35D1, SLC39A13, SLC52A2, SLC52A3, SLC9A6, SLCO2A1, SLCO5A1, SLURP1, SLX4, SMAD3, SMAD4, SMARCA2,
SMARCA4, SMARCB1, SMARCE1, SMC1A, SMC3, SMOC1, SMS, SNIP1, SNRPN, SNX3, SOS1, SOST, SOX11, SOX18, SOX9, SPECC1L, SPG11, SRCAP, SRD5A3, ST3GAL5, STAMBP, STIM1, STK11, STUB1, STX16,
SUFU, SULF1, SUMF1, TBC1D24, TBCE, TBL2, TBX1, TBX15, TBX2, TBX22, TBX3, TBX4, TBX5, TCAP, TCF12, TCF4, TCTN1, TCTN2, TCTN3, TFAP2A, TFAP2B, TGFB1, TGFB2, TGFBR1, TGFBR2,
TMCO1, TMEM138, TMEM216, TMEM231, TMEM237, TMEM67, TMEM70, TNNI2, TNNT3, TNPO3, TNXB, TP63, TPM2, TREM2, TREX1, TRIM32, TRIP11, TRPS1, TRPV4, TSC1, TSC2, TSEN54, TTC21B, TTC8, TUBB3,
TWIST1, TYROBP, UBA1, UBE3B, UBR1, UFD1, UPF3B, UROS, USP9X, VCP, VDR, VPS13B, VRK1, WASHC5, WDPCP, WDR19, WDR35, WDR81, WFS1, WNK1, WNT10A, WNT10B, WNT5A, WNT7A, WRN,
XYLT1, YWHAE, ZBTB16, ZBTB20, ZC4H2, ZDHHC15, ZDHHC9, ZFPM2, ZIC3, ZMPSTE24, ZNF423, ZNF469

Gene list: abnormality of the upper limb
An abnormality of the arm. (Human Phenotype Ontology, HP_0002817)
Link: http://compbio.charite.de/hpoweb/showterm?id=HP:0002817
